positive regulation of TOR signaling
Sus scrofa, Gene Ontology annotations

Any process that activates or increases the frequency, rate or extent of TOR signaling.

Identifier: GO:0032008
Synonyms: positive regulation of target of rapamycin signaling pathway; positive regulation of target of rapamycin signalling pathway; positive regulation of TOR signaling pathway; positive regulation of TOR signalling pathway; up regulation of TOR signaling pathway; up-regulation of TOR signaling pathway
Parent terms: is a regulation of TOR signaling; is a positive regulation of intracellular signal transduction
Regulates: positively regulates TOR signaling
Child terms with annotated genes: positive regulation of TORC1 signaling (49); positive regulation of TORC2 signaling (5)
Aspect: biological process
Evidence codes: IBA biological aspect of ancestor; IEA electronic annotation; ISS sequence or structural similarity

Genes annotated directly (4):
- LAMTOR5 (late endosomal/lysosomal adaptor, MAPK and MTOR activator 5): involved in, ISS; IEA
- LEP (leptin): involved in, ISS; IEA
- LAMTOR4 (late endosomal/lysosomal adaptor, MAPK and MTOR activator 4): involved in, IEA; IBA
- SEC13 (SEC13 homolog, nuclear pore and COPII coat complex component): involved in, IBA

Genes annotated directly: involved in, IEA (22):
- F3 (coagulation factor III, tissue factor)
- A0A5G2Q9Z5
- RRAGC (Ras related GTP binding C)
- LAMTOR2 (late endosomal/lysosomal adaptor, MAPK and MTOR activator 2)
- RPTOR (regulatory associated protein of MTOR complex 1)
- SMCR8 (SMCR8-C9orf72 complex subunit)
- TREM2 (triggering receptor expressed on myeloid cells 2)
- FNIP1 (folliculin interacting protein 1)
- LAMTOR1 (late endosomal/lysosomal adaptor, MAPK and MTOR activator 1)
- SLC38A9 (solute carrier family 38 member 9)
- WDR24 (WD repeat domain 24)
- ARF5 (ADP ribosylation factor 5)
- F7 (coagulation factor VII)
- RRAGA (Ras related GTP binding A)
- LAMTOR3 (late endosomal/lysosomal adaptor, MAPK and MTOR activator 3)
- RRAGB (Ras related GTP binding B)
- HDAC3 (histone deacetylase 3)
- MLST8 (MTOR associated protein, LST8 homolog)
- RRAGD (Ras related GTP binding D)
- F10 (coagulation factor X)
- TBK1 (TANK binding kinase 1)
- FLCN (folliculin)

Further genes annotated to more specific terms (38):
- CUL3 (cullin 3)
- CASTOR1 (cytosolic arginine sensor for mTORC1 subunit 1)
- WDR59 (WD repeat domain 59)
- USP4 (ubiquitin specific peptidase 4)
- KLHL22 (kelch like family member 22)
- CEP192 (centrosomal protein 192)
- RPS6KB1 (ribosomal protein S6 kinase B1)
- RBX1 (ring-box 1)
- A0A287A0E5
- OTUD7B (OTU deubiquitinase 7B)
- EP300 (E1A binding protein p300)
- ATP6V1A (ATPase H+ transporting V1 subunit A)
- STAMBPL1 (STAM binding protein like 1)
- PIH1D1 (PIH1 domain containing 1)
- CLEC16A (C-type lectin domain containing 16A)
- CTNS (cystinosin, lysosomal cystine transporter)
- SRC (SRC proto-oncogene, non-receptor tyrosine kinase)
- GPR137C (G protein-coupled receptor 137C)
- OTUD5 (OTU deubiquitinase 5)
- RHEBL1 (RHEB like 1)
- PIM1 (Pim-1 proto-oncogene, serine/threonine kinase)
- PIP4P1 (phosphatidylinositol-4,5-bisphosphate 4-phosphatase 1)
- MAT2A (methionine adenosyltransferase 2A)
- GPR137B (G protein-coupled receptor 137B)
- LARS1 (leucyl-tRNA synthetase 1)
- FNIP2 (folliculin interacting protein 2)
- GPR155 (G protein-coupled receptor 155)
- ATP6V0D1 (ATPase H+ transporting V0 subunit d1)
- SYK (spleen associated tyrosine kinase)
- USP9X (ubiquitin specific peptidase 9 X-linked)
- SAMTOR (S-adenosylmethionine sensor upstream of mTORC1)
- RNF167 (ring finger protein 167)
- RHEB (Ras homolog, mTORC1 binding)
- MIOS (meiosis regulator for oocyte development)
- OGT (O-linked N-acetylglucosamine (GlcNAc) transferase)
- WAC (WW domain containing adaptor with coiled-coil)
- SESN2 (sestrin 2)
- SRMS (src-related kinase lacking C-terminal regulatory tyrosine and N-terminal myristylation sites)
